# MLL1 complex

Organism: Xenopus tropicalis
Source: Gene Ontology annotations
Aspect: cellular component
Evidence codes: IBA biological aspect of ancestor; IEA electronic annotation; ISS sequence or structural similarity

A protein complex that can methylate lysine-4 of histone H3. MLL1/MLL is the catalytic methyltransferase subunit, and the complex also contains the core components ASH2L, HCFC1/HCF1 WDR5 and RBBP5.

Genes annotated directly (8):
- chd8 (chromodomain helicase DNA binding protein 8): part of, ISS; IEA
- ash2l (ASH2 like, histone lysine methyltransferase complex subunit): part of, IEA
- bacc1 (BPTF associated chromatin complex component 1): part of, IBA
- tex10 (testis expressed 10): part of, IBA
- phf20 (PHD finger protein 20): part of, IBA
- mcrs1 (microspherule protein 1): part of, IEA
- prpf31 (pre-mRNA processing factor 31): part of, ISS
- wdr5 (WD repeat domain 5): part of, ISS

Identifier: GO:0071339
Parent terms: is a MLL1/2 complex
